intermembrane lipid transfer
Danio rerio, Gene Ontology annotations

The transport of lipids between membranes in which a lipid molecule is transported through an aqueous phase from the outer leaflet of a donor membrane to the outer leaflet of an acceptor membrane. This process does not require metabolic energy and can be either spontaneous or mediated by lipid transfer proteins (LTPs).

Identifier: GO:0120009
Parent terms: is a lipid transport; is a membrane organization
Child terms with annotated genes: intermembrane phospholipid transfer (2)
Aspect: biological process
Evidence codes: IBA biological aspect of ancestor; IEA electronic annotation

Genes annotated directly (3):
- vps13a (vacuolar protein sorting 13 homolog A): involved in, IBA
- vps13c (vacuolar protein sorting 13 homolog C): involved in, IBA
- cert1a (ceramide transporter 1a): involved in, IBA

Genes annotated directly: involved in, IEA (16):
cideb, gltpb, osbpl3a, osbpl3b, osbpl6, osbpl7, pitpnab, pitpnb, pitpnc1a, pitpnc1b, pitpnm2, pitpnm3, plekhj1, plrdgb, tnfaip8l3, ttpa

Genes annotated directly: involved in, IEA; IBA (5):
- cptp (ceramide-1-phosphate transfer protein)
- gltpa (glycolipid transfer protein a)
- gltpd2a (glycolipid transfer protein domain containing 2a)
- gltpd2b (glycolipid transfer protein domain containing 2b)
- plekha8 (pleckstrin homology domain containing A8)

Further genes annotated to more specific terms (2):
- triap1 (TP53 regulated inhibitor of apoptosis 1)
- stard7 (StAR related lipid transfer domain containing 7)
